Cholestasis progressive familial intrahepatic 1
Homo sapiens, Enrichr library Rare Diseases AutoRIF ARCHS4 Predictions

Set type: genes associated with a disease
Resource: https://amp.pharm.mssm.edu/geneshot/

Genes (200):
FGL1, ERBB3, PCK1, ATRN, ADH6, SERPIND1, GJB1, KHK, UGT2A3, CFHR5, NR1H4, F9, F5, INHBC, APOA2, RNF128, PLA2G12B, UGT2B10, SLC22A1, HPR, VTN, HAO1, PLCB3, APOB, A1CF,
TGOLN2, TF, NAT2, RBP4, F11, SURF4, C1orf115, F13B, CFB, SLC38A3, TJP2, C2orf72, ARG1, HDLBP, ADH1A, SLC5A9, SLC17A4, CYP2C8, MTTP, ITIH2, FGA, C5, PLGLB2, CYP8B1, ACOX2,
CYP2C9, RBP5, AFM, SEC61A1, HGD, APOC4-APOC2, FGFR4, ORM2, AADAC, APOC3, LASP1, FABP1, MTND4P20, SERPINA7, LRP5, ALB, ACSM2B, NR1I2, MBL2, CES2, ADH1C, TMPRSS6, SERPINF2, SERPINA1, DPYS,
MST1P2, CYP2A6, SEPHS2, APOA5, FTCD, UGT2B4, ASGR2, SERPINA3, EHHADH, C4BPA, SLC28A1, TMBIM1, C3, SEC16B, HSD17B6, ENTPD5, SLC39A14, KNG1, FGG, RAB17, MAT1A, FGB, ASGR1, ANGPTL3, SELENOP,
RP11-903H12.5, AMBP, TDO2, CFI, UGT2B7, FMO5, MGAT4B, A2M, PAH, HPD, NOP9, C6, PCYT2, C8A, UGT2B15, C4B_2, HABP2, BHMT2, CP, AGXT, PLG, C8B, HNF4A, ZDHHC5, TMEM63B,
ACSM5, NOMO1, CPB2, BAAT, UGT1A9, AOX1, APOC1, CERS2, F7, HRG, C4A, EPHX1, POR, AGFG2, CYP2C18, IL13RA1, AHSG, CYP4F12, HPX, C2, SLC22A7, CREB3L3, MOGS, ORM1, ITIH1,
CYP4F2, KHNYN, HP, CES1, PON1, ACSM2A, SERPINC1, SMLR1, PC, PCK2, H6PD, SLC27A2, P4HB, MST1, ANG, EPS8L2, SEMA4G, ABCC2, SLC39A7, ASL, PLXNB2, SAA4, GLYCTK, HYAL1, SERPINA5,
OTC, ALDH4A1, GANAB, SERPINA4, AKR1C4, ITIH4, F2, APOH, CTNND1, SLCO1B1, UGT1A4, HPN, RRBP1, ITIH3, PROS1, SLC39A5, ABCC6, SLC2A2, PRODH2, GLUD1, G6PC1, RP11-407N17.3, ABCG8, PROC, AGT
